# laryngitis

Organism: Homo sapiens
Source: Harmonizome dataset DISEASES Text-mining Gene-Disease Association Evidence Scores
Set type: disease
Association: gene-disease associations from automated text-mining of biomedical literature
Measurement: association by text-mining

A laryngeal disease involving an inflammation of the larynx leading to hoarse voice or a complete loss of voice due to irritation of the vocal cords caused by viral, bacterial or fungal infection, inflammation due to overuse of the vocal cords and excessive coughing, smoking, or alcohol consumption. (Human Disease Ontology, DOID_3437)

Genes (31):
- ATP12A (ATPase H+/K+ transporting non-gastric alpha2 subunit)
- ATP4A (ATPase H+/K+ transporting subunit alpha)
- LVRN (laeverin)
- MUC15 (mucin 15, cell surface associated)
- DNASE1 (deoxyribonuclease 1)
- RNF34 (ring finger protein 34)
- POMP (proteasome maturation protein)
- SEPTIN4 (septin 4)
- HRH2 (histamine receptor H2)
- B4GALNT2 (beta-1,4-N-acetyl-galactosaminyltransferase 2 (SID blood group))
- KLHL27 (kelch like family member 27)
- POLI (DNA polymerase iota)
- WIPF2 (WAS/WASL interacting protein family member 2)
- NOTCH1 (notch receptor 1)
- HSF4 (heat shock transcription factor 4)
- CD68 (CD68 molecule)
- NDUFS7 (NADH:ubiquinone oxidoreductase core subunit S7)
- GP5 (glycoprotein V platelet)
- ATF3 (activating transcription factor 3)
- EPX (eosinophil peroxidase)
- MCM8 (minichromosome maintenance 8 homologous recombination repair factor)
- MUC6 (mucin 6, oligomeric mucus/gel-forming (gene/pseudogene))
- MLN (motilin)
- CYP2C19 (cytochrome P450 family 2 subfamily C member 19)
- SMUG1 (single-strand-selective monofunctional uracil-DNA glycosylase 1)
- MGP (matrix Gla protein)
- F2 (coagulation factor II, thrombin)
- DNAH8 (dynein axonemal heavy chain 8)
- KRT19 (keratin 19)
- POMC (proopiomelanocortin)
- CRP (C-reactive protein)
